Organism: Caenorhabditis elegans
Source: WormEnrichr library Anatomy AutoRIF
Set type: genes linked to the term through PubMed papers that mention both

Genes (76):
lec-10, ttm-1, egl-21, vha-20, cdf-1, unc-94, pbo-4, fut-8, sur-7, mtl-1, abf-2, C17H12.8, ins-7, gob-1, elt-2, smf-3, ifc-2, glo-3, atfs-1, mab-20, smf-2, egl-3, vha-6, hmp-1, mrck-1,
sax-3, ifb-2, rme-1, age-1, lec-6, smg-1, pept-1, lin-12, aex-5, nhr-31, pgp-2, daf-16, nmy-1, tps-1, spp-5, unc-6, tol-1, mel-11, ooc-5, ifo-1, dlg-1, apy-1, let-413, zyg-12, efn-4,
sid-1, madd-2, gck-1, wrt-5, let-363, smf-1, kri-1, glb-1, pgp-3, wts-1, cdc-42, erm-1, pgp-5, galt-1, vang-1, unc-40, elt-7, cdf-2, ins-35, daf-2, nhx-2, elt-4, ajm-1, sma-5, sid-2,
pho-1

Gene set: intestinal lumen
